Relations of Homo sapiens NAP1L3 in MSigDB transcription factor motif sets, through Pathway Commons

NAP1L3 has its expression controlled by FOXF2; GFI1; NF1.